# STAT5A (homodimer)

Organism: Homo sapiens
Source: Harmonizome dataset MotifMap Predicted Transcription Factor Targets
Set type: transcription factor
Association: target gene-transcription factor associations predicted using known transcription factor binding site motifs
Measurement: association by computational motif search

Genes (19):
ASAP3, C1orf94, CLCN2, CREM, GAB1, GLB1L, GLRA2, HNRNPD, MIR218-1, MIR3662, MRPS18A, OCM2, OSBP2, PCOLCE, PPARD, SDCBP2-AS1, TNFAIP1, VIP, ZNF234
